# monosaccharide binding

Organism: Rattus norvegicus
Source: Gene Ontology annotations
Aspect: molecular function
Evidence codes: IBA biological aspect of ancestor; IDA direct assay; IEA electronic annotation; IPI physical interaction; ISO sequence orthology

Binding to a monosaccharide. Monosaccharides are the simplest carbohydrates; they are polyhydroxy aldehydes H[CH(OH)]nC(=O)H or polyhydroxy ketones H[CHOH]nC(=O)[CHOH]mH with three or more carbon atoms. They form the constitutional repeating units of oligo- and polysaccharides.

Genes annotated directly (17):
- Alpk1 (alpha-kinase 1): enables, ISO
- Cd33 (CD33 molecule): enables, IEA
- Fbp1 (fructose-bisphosphatase 1): enables, IDA PMID:14342527
- Fuom (fucose mutarotase): enables, IEA
- Gnpnat1 (glucosamine-phosphate N-acetyltransferase 1): enables, IDA PMID:3792612
- Gpi (glucose-6-phosphate isomerase): enables, IPI with keto-D-fructose 6-phosphate PMID:2709006; IPI with alpha-D-glucose 6-phosphate PMID:2709006; IBA
- Lgals3 (galectin 3): enables, IDA PMID:2249984
- Pfkl (phosphofructokinase, liver type): enables, IDA PMID:14342527; IDA PMID:156182; IDA PMID:6446905; IDA PMID:6458283
- Pgls (6-phosphogluconolactonase): enables, IDA PMID:971315
- Pklr (pyruvate kinase L/R): enables, IPI with D-fructose 1,6-bisphosphate PMID:6742850
- Rpe (ribulose-5-phosphate-3-epimerase): enables, IDA PMID:3079759
- Rpia (ribose 5-phosphate isomerase A): enables, IDA PMID:3079759
- Sftpd (surfactant protein D): enables, IDA PMID:18092821
- Siglece (sialic acid binding Ig-like lectin E): enables, IEA; ISO
- Siglech (sialic acid binding Ig-like lectin H): enables, IEA
- Taldo1 (transaldolase 1): enables, IDA PMID:8477719
- Tkt (transketolase): enables, IDA PMID:16116031

Further genes annotated to more specific terms (66):
Acr Aldoa Aldob Asgr1 Asgr2 Cd209a Cd209al3 Cd209d Cd209e Clec10a Clec4a Clec4a3 Clec4d Clec4f Clec4g Clec4m Cln5 Colec10 Colec11 Egln1 Egln2 Egln3 Eng ENSRNOG00000069757 G6pd
Galk1 Gck Gyg1 Gys1 Gys2 Hk1 Hk2 Hk3 Hkdc1 Igf2r Khk Lman1 Lman1l Lman2 Lman2l Man2b1 Manba Mbl1 Mbl2 Mrc1 Ogfod1 Ogfod2 Ogfod3 P3h1 P3h2
P3h3 P4ha1 P4ha2 P4ha3 P4htm Pfkm Phyh Plod1 Plod2 Plod3 Pygl Selp Slc2a3 Slc2a5 Slc2a8 Ugp2

Identifier: GO:0048029
Parent terms: is a carbohydrate binding; is a small molecule binding
Child terms with annotated genes: galactose binding (4); D-glucose binding (13); D-mannose binding (27); L-ascorbic acid binding (17); xylose binding (1); fucose binding (7); fructose binding (7)
